chronic inflammatory demyelinating polyradiculoneuropathy
Rattus norvegicus, Alliance of Genome Resources disease annotations

An autoimmune disease of peripheral nervous system that is characterized by inflammation of nerve roots and peripheral nerves and destruction of the fatty protective covering (myelin sheath) over the nerves. This affects how fast the nerve signals are transmitted and leads to loss of nerve fibers.

Identifier: DOID:5213
Synonyms: chronic inflammatory demyelinating polyneuropathy; chronic inflammatory polyradiculoneuropathies; Chronic Inflammatory Polyradiculoneuropathy; Chronic Inflammatory Polyradiculopathies; Chronic Inflammatory Polyradiculopathy; CIDP
Parent terms: is a autoimmune disease of peripheral nervous system; is a polyradiculoneuropathy; is a demyelinating polyneuropathy
Evidence codes: IEA electronic annotation

Associated genes (1):
- Mmp9 (matrix metallopeptidase 9): marker via orthology, IEA based on MMP9 (Hsa)
